Organism: Sus scrofa
Source: Gene Ontology annotations
Aspect: cellular component
Evidence codes: IBA biological aspect of ancestor; IEA electronic annotation; ISS sequence or structural similarity

Genes annotated directly (3):
- CAPN3 (calpain 3): located in, ISS
- MYPN (myopalladin): colocalizes with, IEA | located in, IEA
- DES (desmin): is active in, IBA | located in, ISS; IEA

Genes annotated directly: located in, IEA (49):
HRC, SRI, BMP10, FKBP1B, CTNNB1, JUP, TRIM63, UNC45B, HSPB1, ATP2B4, FBXL22, CFL2, FRG1, DNAJB4, PPP3CB, FBXO32, MYOZ1, KCNN2, MYOT, PALLD, PARVB, ACTN1, SYNE2, KRT19, KCNN1,
PGM5, TRIM54, KCNN3, GGPS1, PPP2R5A, KRT8, ACTN4, FBP2, OBSCN, SPTAN1, LDB3, TCAP, XIRP2, BAG3, MYO18B, MYOZ2, KY, DST, SMN1, SCN3B, JPH1, PARVA, IGFN1, AKAP4

Genes annotated directly: is active in, IBA (10):
- PDLIM5 (PDZ and LIM domain 5)
- CSRP1 (cysteine and glycine rich protein 1)
- RYR3 (ryanodine receptor 3)
- PDLIM4 (PDZ and LIM domain 4)
- CASQ1 (calsequestrin 1)
- PDLIM7 (PDZ and LIM domain 7)
- CSRP2 (cysteine and glycine rich protein 2)
- RYR1 (ryanodine receptor 1)
- SYNPO2L (synaptopodin 2 like)
- PDLIM2 (PDZ and LIM domain 2)

Genes annotated directly: is active in, IBA | located in, IEA (18):
- ACTN2 (actinin alpha 2)
- ACTN3 (actinin alpha 3)
- C10orf71
- CASQ2 (calsequestrin 2)
- CSRP3 (cysteine and glycine rich protein 3)
- ITGB1BP2 (integrin subunit beta 1 binding protein 2)
- MYOZ3 (myozenin 3)
- NEB (nebulin)
- NEBL (nebulette)
- NEXN (nexilin F-actin binding protein)
- NRAP (nebulin related anchoring protein)
- PDLIM1 (PDZ and LIM domain 1)
- PDLIM3 (PDZ and LIM domain 3)
- PPP1R12A (protein phosphatase 1 regulatory subunit 12A)
- RYR2 (ryanodine receptor 2)
- STUB1 (STIP1 homology and U-box containing protein 1)
- SYNC (syncoilin, intermediate filament protein)
- SYNPO2 (synaptopodin 2)

GO term: Z disc
Platelike region of a muscle sarcomere to which the plus ends of actin filaments are attached.
Identifier: GO:0030018
Synonyms: Z band; Z disk; Z line
Parent terms: is a cellular anatomical structure; part of I band
